Organism: Drosophila melanogaster
Source: FlyEnrichr library GO Biological Process 2018
Set type: genes annotated to a Gene Ontology biological process

Genes (31):
Ac13E, Ac3, Ac78C, Adk1, Adk2, Adk3, awd, bur, CG10738, CG31183, CG3216, CG33958, CG34357, CG43373, CG5828, CLS, Dpck, fbl, Gyc32E, Gyc76C, Gyc88E, Gyc89Da, Gyc89Db, Gycalpha99B, Gycbeta100B,
Papss, Ppat-Dpck, Ppcdc, Ppcs, ras, rut

Gene list: purine ribonucleotide biosynthetic process (GO:0009152)
